Gene set: CHROMATIN MODIFICATION AND TRANSCRIPTIONAL REGULATION 1
Species: Homo sapiens
Database: Enrichr library CM4AI U2OS Protein Localization Assemblies
Set type: subunits of a protein complex or assembly
Resource: https://cm4ai.org/

Genes (96):
PCGF5 BCOR FBRSL1 NAF1 ERCC3 DROSHA CLASRP SNX18 AFF4 PHF20 PIP5K1C ANKRD11 RNF111 NKAP MNAT1 RAD18 HDGFL2 PPRC1 AUTS2 PIP4K2C ACIN1 GTF2H1 AP3B1 FBRS AGAP2
SAP30BP ACBD6 LUC7L2 RNF187 KMT2A KANSL1 KLHL7 CDC7 GTF2I PCGF1 CDCA7L GMEB1 CBX5 RAB12 HIRIP3 MSL3 L3MBTL2 SRPK1 CDK12 BAZ2B BHLHE22 SHQ1 RYBP FGF13 CCNL1
CSNK2A2 TGFBR3 TMEM94 GPC4 GRAMD1C CHD1 ARK2N SUPT16H RBM15 RTF1 GTF2H3 SYNJ1 GPATCH2L RPS6KA6 PAXBP1 MLLT1 FCHO1 GPATCH2 SIRT1 ZRANB2 ELL SETD1B IWS1 ARHGEF10 CHD9
IL7R MAX GMEB2 YAF2 GTF3C5 PHF8 LUC7L PCGF3 RP9 EAF1 NDUFAB1 DHRS2 DBF4 JMJD6 RING1 MCRS1 FGF1 TRERF1 SAP18 LENG8 ELL2
